PRR35 (Homo sapiens): relations recorded in curated interaction databases

PRR35 interacts with ABHD11 (IntAct/BioGRID) [PMID 32296183]; ACTMAP (IntAct/BioGRID) [PMID 32296183]; ACY1 (IntAct/BioGRID) [PMID 32296183]; APPL2 (IntAct/BioGRID) [PMID 32296183]; ARMC5 (IntAct/BioGRID) [PMID 32296183]; ASB15 (IntAct/BioGRID) [PMID 32296183]; BEGAIN (IntAct/BioGRID) [PMID 32296183]; BIRC7 (IntAct/BioGRID) [PMID 32296183]; BPIFA1 (IntAct/BioGRID) [PMID 32296183]; CARD10 (IntAct/BioGRID) [PMID 32296183]; CCDC136 (BioGRID) [PMID 32296183]; CFAP68 (IntAct/BioGRID) [PMID 32296183]; CNOT2 (IntAct/BioGRID) [PMID 32296183]; CRX (IntAct/BioGRID) [PMID 32296183]; CYSRT1 (IntAct/BioGRID) [PMID 32296183]; EXOC8 (IntAct/BioGRID) [PMID 32296183]; FAM168B (IntAct/BioGRID) [PMID 32296183]; FHL3 (IntAct/BioGRID) [PMID 32296183]; FRYL (IntAct/BioGRID) [PMID 32296183]; GIGYF1 (IntAct/BioGRID) [PMID 32296183]; GRAP2 (IntAct/BioGRID) [PMID 32296183]; HOMER3 (IntAct/BioGRID) [PMID 32296183]; HOOK2 (IntAct/BioGRID) [PMID 32296183]; HPCA (IntAct/BioGRID) [PMID 32296183]; HSPB2 (IntAct/BioGRID) [PMID 32296183].
PRR35 interacts with HSPB2-C11orf52 (BioGRID) [PMID 32296183]; INSC (IntAct/BioGRID) [PMID 32296183]; INTS11 (IntAct/BioGRID) [PMID 32296183]; JUP (IntAct/BioGRID) [PMID 32296183]; KLHL26 (IntAct/BioGRID) [PMID 32296183]; KRT31 (IntAct/BioGRID) [PMID 32296183]; KRT34 (IntAct/BioGRID) [PMID 32296183]; KRT35 (IntAct/BioGRID) [PMID 32296183]; KRTAP10-7 (IntAct/BioGRID) [PMID 32296183]; KRTAP12-1 (IntAct/BioGRID) [PMID 32296183]; KRTAP26-1 (IntAct/BioGRID) [PMID 32296183]; KRTAP6-1 (IntAct/BioGRID) [PMID 32296183]; KRTAP6-2 (IntAct/BioGRID) [PMID 32296183]; KRTAP6-3 (BioGRID) [PMID 32296183]; KRTAP8-1 (IntAct/BioGRID) [PMID 32296183]; LASP1 (IntAct/BioGRID) [PMID 32296183]; LONRF1 (IntAct/BioGRID) [PMID 32296183]; LZTS2 (IntAct/BioGRID) [PMID 32296183]; MAGED1 (IntAct/BioGRID) [PMID 32296183]; MCCD1 (IntAct/BioGRID) [PMID 32296183]; MKRN3 (IntAct/BioGRID) [PMID 32296183]; MSS51 (IntAct/BioGRID) [PMID 32296183]; MTUS2 (IntAct/BioGRID) [PMID 32296183]; N4BP3 (IntAct/BioGRID) [PMID 32296183]; NBPF19 (BioGRID) [PMID 32296183].
PRR35 interacts with NOTCH2NLA (BioGRID) [PMID 32296183]; NOTCH2NLC (IntAct) [PMID 32296183]; OIP5 (IntAct/BioGRID) [PMID 32296183]; OXER1 (IntAct/BioGRID) [PMID 32296183]; PFDN5 (IntAct/BioGRID) [PMID 32296183]; PLAGL2 (IntAct/BioGRID) [PMID 32296183]; PPIL1 (IntAct/BioGRID) [PMID 32296183]; PPP1R13B (IntAct/BioGRID) [PMID 32296183]; PRR20A (BioGRID) [PMID 32296183]; PRR20B (BioGRID) [PMID 32296183]; PRR20C (BioGRID) [PMID 32296183]; PRR20D (IntAct/BioGRID) [PMID 32296183]; PRR20E (BioGRID) [PMID 32296183]; PSTPIP1 (IntAct/BioGRID) [PMID 32296183]; RBPMS (IntAct/BioGRID) [PMID 32296183]; RNF123 (BioGRID) [PMID 29676528]; RNF144B (BioGRID) [PMID 32296183]; RUSC1 (IntAct/BioGRID) [PMID 32296183]; SMUG1 (IntAct/BioGRID) [PMID 32296183]; SPAG8 (IntAct/BioGRID) [PMID 32296183]; TBX19 (IntAct/BioGRID) [PMID 32296183]; TLE5 (IntAct/BioGRID) [PMID 32296183]; TRIM25 (BioGRID) [PMID 29117863]; TRIM27 (IntAct/BioGRID) [PMID 32296183]; TRIM54 (IntAct/BioGRID) [PMID 32296183].
PRR35 interacts with TRIM73 (BioGRID) [PMID 32296183]; TRIM74 (IntAct) [PMID 32296183]; TTC19 (IntAct/BioGRID) [PMID 32296183]; TTLL12 (IntAct/BioGRID) [PMID 32296183]; UBASH3B (IntAct/BioGRID) [PMID 32296183]; UBXN11 (IntAct/BioGRID) [PMID 32296183]; USP54 (IntAct/BioGRID) [PMID 32296183]; ZMYND12 (IntAct/BioGRID) [PMID 32296183]; ZNF655 (IntAct/BioGRID) [PMID 32296183].